tRNA transcription by RNA polymerase III (GO:0042797)
Mus musculus, miEAA, GO Annotations indirect mature

microRNAs (12):
mmu-miR-1954, mmu-miR-2136, mmu-miR-298-5p, mmu-miR-3066-5p, mmu-miR-3473d, mmu-miR-378a-3p, mmu-miR-434-3p, mmu-miR-453, mmu-miR-5106, mmu-miR-674-5p, mmu-miR-7a-5p, mmu-miR-7b-5p
